positive regulation of interleukin-4-mediated signaling pathway (GO:1902216)
Homo sapiens, miEAA, GO Annotations indirect mature

microRNAs (1):
hsa-miR-124-3p
